nuclear import: increased (methyl methanesulfonate)
Saccharomyces cerevisiae S288C, Saccharomyces Genome Database phenotype annotations

Parent terms: is a nuclear import: increased

Genes whose perturbation gives this phenotype (1):
- AHA1 (Aha1p): overexpression, classical genetics, 3-fold increase in the nuclear import of Hsp82p in response to DNA damage induced by MMS treatment;  PMID:36260391
